GO term: positive regulation of mitochondrial calcium ion concentration
Species: Danio rerio
Database: Gene Ontology annotations
Description: Any process that increases the concentration of calcium ions in mitochondria.
Identifier: GO:0051561
Synonyms: elevation of calcium ion concentration in mitochondria; elevation of calcium ion concentration in mitochondrion; elevation of mitochondrial calcium ion concentration; mitochondrial calcium ion concentration elevation
Parent terms: is a mitochondrial calcium ion homeostasis
Aspect: biological process
Evidence codes: IBA biological aspect of ancestor; ISS sequence or structural similarity

Genes annotated directly (3):
- mcu (mitochondrial calcium uniporter): involved in, ISS
- mcur1 (mitochondrial calcium uniporter regulator 1): involved in, IBA
- micu1 (mitochondrial calcium uptake 1): involved in, ISS
